# superoxide metabolic process (GO:0006801)

Organism: Caenorhabditis elegans
Source: WormEnrichr library GO Biological Process AutoRIF
Set type: genes linked to the term through PubMed papers that mention both

Genes (42):
- npr-1 (Neuropeptide receptor npr-1)
- tir-1 (ADP-ribosyl cyclase/cyclic ADP-ribose hydrolase;NAD(+) hydrolase tir-1;Sterile alpha and TIR motif-containing protein 1)
- ced-9 (Apoptosis regulator ced-9)
- hif-1 (Hypoxia-inducible factor 1;PAS domain-containing protein)
- age-1 (Phosphatidylinositol 3-kinase age-1)
- jnk-1 (Stress-activated protein kinase jnk-1)
- sod-1 (Superoxide dismutase)
- gpx-6 (Glutathione peroxidase)
- aak-2 (5'-AMP-activated protein kinase catalytic subunit alpha-2)
- isp-1 (Cytochrome b-c1 complex subunit Rieske, mitochondrial)
- glod-4 (Glyoxalase 1)
- ins-7 (Insulin-like peptide 7;putative insulin-like peptide beta-type 4)
- gst-4 (Glutathione S-transferase 4)
- unc-29 (Acetylcholine receptor subunit beta-type unc-29)
- gcy-5 (Receptor-type guanylate cyclase gcy-5)
- sod-3 (Superoxide dismutase)
- mtl-1 (Metallothionein-1)
- daf-2 (Insulin-like receptor subunit beta;Protein kinase domain-containing protein;receptor protein-tyrosine kinase)
- pha-4 (Defective pharyngeal development protein 4)
- let-60 (Ras protein let-60)
- gst-7 (putative glutathione S-transferase 7)
- oxi-1 (Ubiquitin-protein ligase E3B)
- sod-5 (Superoxide dismutase)
- ctl-3 (Catalase)
- gpx-8 (pseudo)
- sir-2.1 (NAD-dependent protein deacetylase sir-2.1)
- ace-2 (Carboxylic ester hydrolase)
- Y94H6A.7 (Low molecular weight phosphotyrosine protein phosphatase)
- ctl-1 (Catalase-2)
- mev-1 (Succinate dehydrogenase cytochrome b560 subunit, mitochondrial)
- gcy-22 (Receptor-type guanylate cyclase gcy-22)
- ced-3 (Cell death protein 3 subunit p17)
- unc-50 (Protein unc-50)
- hsp-16.2 (Heat shock protein hsp-16.2;SHSP domain-containing protein)
- skn-1 (BZIP domain-containing protein;Protein skinhead-1)
- daf-16 (Forkhead box protein O)
- eat-2 (Neuronal acetylcholine receptor subunit eat-2)
- rol-6 (Cuticle collagen rol-6)
- unc-38 (Acetylcholine receptor subunit alpha-type unc-38)
- ace-1 (Acetylcholinesterase 1)
- daf-9 (3-ketosteroid oxygenase;Cytochrome P450)
- mtl-2 (Metallothionein-2)
